# Patellar aplasia

Organism: Homo sapiens
Source: DisGeNET, all sources
Class: Congenital Abnormality

Score 0.1 to 0.3 (16):
SHOX, CDC6, CHRNG, ORC1, ORC4, WNT7A, CDC45, TBX4, RBM8A, KAT6B, ORC6, GMNN, LMBR1, CDT1, ESCO2, BHLHA9

Score below 0.1, mostly text-mined (1):
- LMX1B (LIM homeobox transcription factor 1 beta)

UMLS: C1868578
